CARF (calcium responsive transcription factor)
Homo sapiens, ChEA3 tissue library, breast

Content: genes co-expressed with the factor in samples of this tissue

Co-expressed genes (300):
KLRG1, ZNF479, SFT2D3, TMEM170A, ANGPT4, SYT11, TSEN2, RP11-747H12.5, RP4-635A23.3, COX4I1P2, RP3-399J4.4, OR8B7P, GFI1, RP1-168P16.3, THEM7P, OR8B6P, RP11-24C14.1, MYL6P4, PIGHP1, VENTXP4, RP11-136H13.2, HERC3, ZNF610, RPSAP4, DDX59,
BBIP1, MOV10L1, ZNF735, OFD1P15Y, EIF4EP4, RPSAP42, CTC-250P20.2, RPL17P2, RPSAP18, ZNF807P, RP11-177B4.1, CHRM5, RPL21P11, RP11-255H23.2, AP4S1, RP11-290D2.5, CHIAP2, ARMCX4, F11R, VN1R46P, RP1-13D10.3, PZP2P, RP11-574F21.3, FAM197Y2, RP11-635N19.2,
TMEM221, RP11-690I21.3, RP11-77K12.1, FAM197Y6, KMT2C, PUS10, RSPH4A, RPL23AP71, NCAPH2, CAMK4, PHF5AP1, PP2D1, DNAH10, RPL17P44, TPT1P7, RP11-97C18.1, RP4-725G10.3, RP11-435F17.3, ACAP1, MKRN9P, RP13-726E6.2, HNRNPA1P34, RP13-235E23.1, HLA-L, SPATA21,
RP11-184C23.4, RP11-325L12.5, RPSAP74, GRM6, TAS2R62P, PTCH1, HNRNPA1P21, FRMD4B, AC027612.3, KCNA7, RP11-481E4.1, RP11-226L15.1, RPSAP21, IFT38, TPT1P14, AC037459.4, TPT1P10, ELMO2, RP1-317E23.6, IL6STP1, AC064836.3, OR8B1P, IL12RB1, HCLS1, ZNF721,
RP11-956J14.2, RPL32P9, CHRNA7, RPL3P7, P2RX7, RP11-58E21.1, RP11-574M7.2, CTD-2554C21.2, RP11-618P13.1, SETD2, ZC3HAV1L, APOL4, HSP90AB3P, GABRA2, C2orf92, ABHD18, XXYAC-YRM2136_A.2, TPRX1, OR7E94P, RP11-397G5.2, NUP210L, RP11-400K9.1, RP11-64C12.3, APLF, RP11-697H10.1,
SLC28A2, RPL32P34, RP11-44D5.1, RP11-341D18.6, ZFP14, RBM22P2, ZNF8, TRPM1, LRRC74BNL, ACP4, THAP6, HSPA8P11, RPSAP47, ZNF43, SETD4, SCN3B, SMCO1, RP11-433P17.1, RP11-411B10.4, RPL3P12, TPT1P2, LINC00674, AC110926.4, TMEM233, BNIP3P37,
PDE3B, RP11-216N21.1, PPP1R42, MAST1, ADSS1, RPL23AP11, RPSAP39, SLC36A2, DENND6A, KRT17P6, NECAP1, TMEM78, ABC7-42391500H16.4, MARCKSL1P2, SNX29, CCDC162P, NDST3, ZNF154, NPHP1, USP12PY, CTD-3105H18.18, ABRAXAS1, SDCBPP3, MTND5P2, TYW5,
ZNF431, RP5-827C21.1, CTD-2160D9.1, RPL10AP3, AC092798.2, PCDH11Y, LRRC57, HLA-T, RP11-38C17.1, MTCO1P11, KCNB1, LURAP1, SNX29P2, AC109815.2, BLTP1, PPIAP15, SCAI, TMEM116, MTO1, CTB-50L17.14, CRX, ZNF440, RP11-404O13.4, APOBEC3G, CTC-281F24.3,
CRIPTO3, RP11-216N21.2, RP11-111H13.1, DNAL1, AC083899.1, NLGN3, ZNF562, AFG1L, GYG2P1, SMIM35, RPL23AP55, TTC21B, CCR8, DMAC2L, RP11-111M22.2, ZNF568, CTD-2651B20.5, NMUR1, ZNF530, DPY19L3, RP1-296G17.3, GABPB2, CREG2, HYKK, RPS24P16,
OLA1P3, CHST12, ZNF969P, LRRIQ1, MBD5, RP11-108F13.2, RP11-745A24.1, ZNF430, KATNIP, GZMA, RP11-137N23.1, FGD4, RP5-882O7.4, ZNF619, SLC7A9, RP11-15G8.1, AC092933.4, PTGES3L, RP11-483G21.3, CACNG8, ANKRD45, WDR93, ATP8B5P, GS1-531I17.3, RP11-209M4.1,
ASPA, HOPX, FBXO24, TIGD1, ZNF280D, RP11-294O2.1, ZNF765, SLC19A4P, GOLGA5P1, SAG, ZNF90P3, AC156455.2, RBMY2FP, C19orf44, MIXL1, RP11-781E19.1, PDSS1P1, GSG1, RP11-391L3.5, ZNF268, BP-21201H5.1, RPS7P12, MED11, AC004980.9, TCERG1L,
PIAS2, AC004158.1, TAS2R4, G6PC2, ZNF726, XAGE5, SPDYE21, CRTAM, YAF2, NOTCH2P1, ZNF716, SEPTIN14, LINS1, SMAD2, MAGEB10, NRIP2, IARS2P1, CFLAR, CA5A, MRNIP, SVOP, ANKRD44, AC004386.4, QTMAN, NME6
